asparagine biosynthesis
Saccharomyces cerevisiae, YeastCyc, ConsensusPathDB

Genes (2):
- ASN2 (asparagine synthase (glutamine-hydrolyzing) 2)
- ASN1 (asparagine synthase (glutamine-hydrolyzing) 1)
